Set: Autosomal recessive sideroblastic anemia ORPHA:260305
Species: Homo sapiens
Database: Enrichr library Orphanet Augmented 2021
Set type: genes associated with a disease
Resource: http://www.orphadata.org/

Genes (102):
MRPL21, EIF3I, CCT3, GARS1, MRPL9, CSTF2, ALKBH2, HSP90AB1, MRPL47, CDC23, BYSL, MRPL58, KARS1, GMNN, PSMC3, POLR1E, GNL3, NOL11, GPN1, PCNA, FH, CHCHD4, CCT7, MRPS27, MRPL45,
MRPS9, SHMT2, TARS1, HSPA9, MRPL37, ATIC, CCT8, PA2G4, DCTPP1, TSR1, IMPDH2, PDCD2L, RRP9, INTS14, NHP2, SAAL1, BCCIP, TWNK, MRPL11, TUFM, NPM1, RAN, GLO1, TFB2M, CCT4,
RPSA, PWP1, CCT6A, TCP1, NOB1, CCDC51, CCT5, IFRD2, PSMG1, BNIP1, PHB1, HSPD1, PPIL1, TIMM23, NOP16, EPRS1, PRMT5, XRCC6, IMP4, DRG1, SRPRB, NDUFAB1, TRIAP1, CCT2, TRMT10C,
TIMCC, ATP5F1B, SNRPE, DPH2, MRPS35, STOML2, DKC1, ILF2, MRPL39, MAIP1, C1QBP, SFXN4, IARS1, SLC25A38, RPLP0, FARSB, NIF3L1, CHCHD3, PSMC2, IMMT, PSMD14, MRPL15, NOLC1, RPP40, FEN1,
GTPBP4, AHCY
